Organism: Mus musculus
Source: miEAA, GO Annotations indirect mature

microRNAs (31):
mmu-miR-103-3p, mmu-miR-107-3p, mmu-miR-1187, mmu-miR-1192, mmu-miR-1198-5p, mmu-miR-129-1-3p, mmu-miR-129-2-3p, mmu-miR-129-5p, mmu-miR-146a-5p, mmu-miR-146b-5p, mmu-miR-1892, mmu-miR-1906, mmu-miR-1941-5p, mmu-miR-1949, mmu-miR-297a-5p, mmu-miR-297b-5p, mmu-miR-297c-5p, mmu-miR-3064-5p, mmu-miR-3085-3p, mmu-miR-3104-3p, mmu-miR-450b-3p, mmu-miR-466a-5p, mmu-miR-466d-5p, mmu-miR-466e-5p, mmu-miR-466i-5p,
mmu-miR-466k, mmu-miR-466l-5p, mmu-miR-466p-5p, mmu-miR-495-3p, mmu-miR-511-3p, mmu-miR-669f-3p

microRNA set: oxidoreductase activity, acting on NAD(P)H, heme protein as acceptor (GO:0016653)
